equatorial microtubule organizing center
Schizosaccharomyces pombe, Gene Ontology annotations

A microtubule organizing center formed by a band of gamma-tubulin that is recruited to a circumferential band of F-actin at the midpoint of a cell and which nucleates microtubules from the cell division site at the end of mitosis.

Identifier: GO:0000923
Synonyms: EMTOC; equatorial microtubule organising centre
Parent terms: is a microtubule organizing center; part of cell division site
Aspect: cellular component
Evidence codes: IDA direct assay

Genes annotated directly (12):
- mzt1 (putative mitotic spindle organizing protein Mzt1): is active in, IDA PMID:23885124; IDA (existence overlaps mitotic cell cycle phase) PMID:24006493
- mto1 (gamma tubulin complex linker Mto1): is active in, IDA PMID:15004232; IDA PMID:15120067; IDA PMID:15772152; IDA PMID:19001497
- gtb1 (gamma-tubulin): is active in, IDA (existence overlaps mitotic anaphase) PMID:12402243; IDA (existence overlaps mitotic telophase; existence overlaps mitotic cytokinesis) PMID:1770000
- rsp1 (random septum position protein, DNAJ domain protein Rsp1): is active in, IDA PMID:15068790; IDA (existence overlaps mitotic anaphase B) PMID:15068790
- alp4 (gamma tubulin complex GCP2 subunit Alp4): is active in, IDA (existence overlaps mitotic telophase) PMID:11080156; IDA PMID:15772152
- gfh1 (gamma tubulin complex GCP4 subunit Gfh1): is active in, IDA PMID:15004232
- mto2 (gamma tubulin complex linker Mto2): is active in, IDA (existence overlaps mitotic anaphase B) PMID:15800064; IDA PMID:15837798
- alp7 (kinetochore-associated protein Alp7): is active in, IDA (existence overlaps mitotic telophase) PMID:16481403
- mod21 (gamma tubulin complex GCP5 subunit Mod21): is active in, IDA PMID:17021256
- alp16 (gamma tubulin complex GCP6 subunit Alp16): is active in, IDA PMID:12134075
- ase1 (antiparallel microtubule cross-linking factor Ase1): is active in, IDA (existence overlaps mitotic telophase) PMID:15647375
- alp6 (gamma tubulin complex GCP3 subunit Alp6): is active in, IDA (existence overlaps mitotic telophase) PMID:11080156
